Tspyl1
Mus musculus, miEAA, miRTarBase mature

microRNAs (10):
- mmu-miR-139-5p
- mmu-miR-5135
- mmu-miR-3089-5p
- mmu-miR-3082-5p
- mmu-miR-1195
- mmu-miR-34b-5p
- mmu-miR-759
- mmu-miR-30e-5p
- mmu-miR-1199-5p
- mmu-miR-804
